Organism: Caenorhabditis elegans
Source: Gene Ontology annotations
Aspect: biological process
Evidence codes: IBA biological aspect of ancestor; IEA electronic annotation; ISS sequence or structural similarity

Genes annotated directly (5):
- oxy-4: involved in, ISS; IBA
- frh-1 (Frataxin, mitochondrial): involved in, IEA; IBA; ISS PMID:15771615
- nfs-1 (cysteine desulfurase): involved in, IBA; IEA
- nubp-1: involved in, IEA; ISS; IBA
- hsp-6 (Heat shock protein hsp-6): involved in, IBA

Genes annotated directly: involved in, IEA (4):
- mms-19 (MMS19 nucleotide excision repair protein)
- iscu-1
- nfu-1
- fre-1 (NADPH-dependent diflavin oxidoreductase 1)

Genes annotated directly: involved in, IEA; IBA (5):
ciao-1, F53G2.12, T20B12.7, Y39B6A.3, Y54G11A.9

Further genes annotated to more specific terms (1):
dnj-15

GO term: iron-sulfur cluster assembly
The incorporation of iron and exogenous sulfur into a metallo-sulfur cluster.
Identifier: GO:0016226
Synonyms: iron-sulphur cluster assembly
Parent terms: is a metallo-sulfur cluster assembly
Child terms with annotated genes: [2Fe-2S] cluster assembly (2)
